positive regulation of T-helper 17 cell lineage commitment
Gallus gallus, Gene Ontology annotations

Any process that activates or increases the frequency, rate or extent of T-helper 17 cell lineage commitment.

Identifier: GO:2000330
Synonyms: positive regulation of T-helper 17 cell fate commitment; positive regulation of Th17 cell lineage commitment; positive regulation of Th17 fate commitment
Parent terms: is a positive regulation of cell fate commitment; is a positive regulation of T-helper 17 cell differentiation; is a regulation of T-helper 17 cell lineage commitment
Regulates: positively regulates T-helper 17 cell lineage commitment
Aspect: biological process
Evidence codes: IEA electronic annotation; ISS sequence or structural similarity

Genes annotated directly (3):
- EP300 (E1A binding protein p300): involved in, IEA
- BRD2 (bromodomain containing 2): involved in, IEA
- OPA1 (OPA1, mitochondrial dynamin like GTPase): involved in, IEA; ISS
